MP_ABSENT_SEMINAL_VESICLE
Mus musculus, MSigDB 2026.2.Mm, Mammalian Phenotype Ontology

absence of the two folded, sac shaped, glands that is a diverticulum of the ductus deferens

Exact source: MP:0003642

Members (15):
- Aimp1 (aminoacyl tRNA synthetase complex-interacting multifunctional protein 1)
- Ar (androgen receptor)
- Dlg1 (discs large MAGUK scaffold protein 1)
- Egr1 (early growth response 1)
- Emx2 (empty spiracles homeobox 2)
- Fgf10 (fibroblast growth factor 10)
- Foxp3 (forkhead box P3)
- Kiss1r (KISS1 receptor)
- Lamc1 (laminin, gamma 1)
- Micu3 (mitochondrial calcium uptake family, member 3)
- Neurl4 (neuralized E3 ubiquitin protein ligase 4)
- Nhlh2 (nescient helix loop helix 2)
- Pax2 (paired box 2)
- Slc25a18 (solute carrier family 25 (mitochondrial carrier), member 18)
- Tyr (tyrosinase)
